Organism: Homo sapiens
Source: TargetScanHuman 8.0
Method: default predictions from seed matches in 3' UTRs; a lower score predicts stronger repression

Cumulative weighted context++ score -0.4 or lower (10):
PPP3R1, E2F5, FNTA, C15orf32, AL589765.1, PPIF, RBMX, DOK6, IMPG1, HACD1

Score from -0.4 to -0.2 (32):
- AQP4 (aquaporin 4)
- ARPP19 (cAMP regulated phosphoprotein 19)
- CAMK2B (calcium/calmodulin dependent protein kinase II beta)
- CAV2 (caveolin 2)
- DMWD (DM1 locus, WD repeat containing)
- EMSY (EMSY transcriptional repressor, BRCA2 interacting)
- GPATCH2L (G-patch domain containing 2 like)
- HSCB (HscB mitochondrial iron-sulfur cluster cochaperone)
- IGF2BP2 (insulin like growth factor 2 mRNA binding protein 2)
- ING1 (inhibitor of growth family member 1)
- ITGA2 (integrin subunit alpha 2)
- LNX1 (ligand of numb-protein X 1)
- MBNL3 (muscleblind like splicing regulator 3)
- MUC7 (mucin 7, secreted)
- NTRK2 (neurotrophic receptor tyrosine kinase 2)
- PFN2 (profilin 2)
- PTBP2 (polypyrimidine tract binding protein 2)
- SAV1 (salvador family WW domain containing protein 1)
- SESN1 (sestrin 1)
- SH2D4B (SH2 domain containing 4B)
- SIRAL1 (SIR2 antiphage like 1)
- SMAD7 (SMAD family member 7)
- SYNCRIP (synaptotagmin binding cytoplasmic RNA interacting protein)
- TBPL1 (TATA-box binding protein like 1)
- TGFB2 (transforming growth factor beta 2)
- TMEM170B (transmembrane protein 170B)
- TMEM178B (transmembrane protein 178B)
- TNFRSF19 (TNF receptor superfamily member 19)
- TVP23C-CDRT4 (TVP23C-CDRT4 readthrough)
- TXNL4A (thioredoxin like 4A)
- VTI1B (vesicle transport through interaction with t-SNAREs 1B)
- ZNF639 (zinc finger protein 639)

Score weaker than -0.2, or not scored (219):
MAFB, ANKRD40, SCRN3, FGFR2, WNT10B, FOXD3, MBTD1, RAB18, MED20, XRRA1, FAM53C, DLGAP3, ARID4A, YBX1, WAC, TIAL1, CDKN2C, PPM1A, PRR14L, ROCK1, MAFG, BNC2, PLP1, GLG1, GFRA1,
GRIN2B, CYB5B, MSL2, JAM3, CENPA, FLT1, ZNF638, ZFP36L2, CTC-432M15.3, VPS13A, SOS2, KLF7, ARFGEF3, CDC73, PTAR1, TMEM65, CCDC88C, NPTX1, ATXN10, LRFN3, ZXDB, ARIH1, HSD17B13, HS3ST3A1, ERLIN1,
CDH8, GATAD2B, GAPVD1, FBXL4, HHIP, DIO2, XYLT1, EIF4H, SMAD2, SRPK2, SH2B3, ATP13A3, PANX2, RRAS2, UBE2G1, PFN1, RAPGEF6, RCAN3, PDCL, SEPTIN11, LARP4B, IRAK4, BICD2, CFAP58, RC3H1,
ZMAT2, ZNRF3, CAPZB, ATXN7, SCN2A, PRKCA, G3BP2, TBC1D2B, MFRP, AAK1, TWNK, VAPB, CCDC71L, CCDC88A, METTL8, SRSF10, PANX1, NEXMIF, XIAP, SLC6A12, LETMD1, AKR1D1, TFCP2L1, HDAC2, ATRN,
YIPF4, ITGB1BP1, RPGRIP1L, ALX1, FSD2, ESR2, DRC5, CTNNA3, SLC6A11, INHBA, CPEB4, POU6F2, FMNL2, NFE2L3, HEATR1, SBNO1, JAKMIP2, STK10, VEZT, ZFHX3, BLOC1S2, SLC7A1, DMXL1, RUBCN, RSPO3,
ATP1B4, TRIM71, KCTD10, PLAGL2, IFT74, DACH1, SOX1, ACVR1C, HSPH1, PITPNM3, UMPS, SLC35A4, SMNDC1, XPO7, ANKRD12, UBN2, IRS4, HYCC1, SMAD6, NUP62CL, FAM168B, ONECUT2, ATXN2, RUNX1T1, TBC1D12,
SRSF1, SLC35B1, CHRM3, TENM4, BBIP1, SGSM2, PTCHD4, KCNJ13, MAGT1, ERP29, UTP25, UFL1, ETNK1, PLD1, CHD7, APOLD1, EVX1, SLC25A21, SLC44A2, SHC4, ALG14, KIF2A, RAB2A, DENND2B, KCNH8,
YY1, CDC27, RHOBTB3, CLPB, ADGRD2, CENPM, CDH6, KRIT1, GATA6, SFPQ, KATNIP, BAK1, OLIG3, MCM9, LEPROTL1, HMGA2-AS1, GABBR2, MRPL44, EIF4E3, GAB1, TIPE3, NF1, TASOR, LSM12, KCNJ15,
CSNK1A1, SNX11, SYNPO2L, RGP1, PLLP, POU4F1, ZFYVE9, MPZL1, DCTN3, HNRNPA3, MSH3, RIMKLB, EP300, GPT2, RSRC2, ST6GAL2, AKIRIN1, STC2, POU2F1

microRNA family: miR-544a-5p (seed CUUGUUA)
Members: hsa-miR-544a UCUUGUUAAAAAGCAGAUUCU
